# STAT4 (signal transducer and activator of transcription 4)

Organism: Homo sapiens
Source: ChEA3 tissue library, brain
Content: genes co-expressed with the factor in samples of this tissue

Co-expressed genes (300):
RP11-599B13.9, UBTFL2, TRIM17, C2orf78, CTD-2134P3.2, PAGE4, RP11-353N4.5, MIOXP1, TAAR3P, NRADDP, IRF5P1, RPS16P5, RP11-57B24.2, TRGVB, ARHGAP32, MINDY3, GSC2, CLK4, BTN1A1, OR1L1, VSNL1, AK5, KCNQ5, HLF, KCNC2,
GLS, GABRA1, CHN1, ZNF365, SERPINI1, NDUFB4P3, GABRB2, RP11-454L9.2, REPS2, IPCEF1, SCN8A, SV2B, FRMPD4, KCNA2, PRKCB, NECAB1, CRACDL, SLC4A10, TESPA1, DENND4B, KCNS2, GPRASP1, KCNMA1, NEGR1, KCNH1,
CYCSP10, GDA, JAKMIP1, SPARCL1, GABRG2, DLGAP1, C1orf115, SYN2, SCN2A, RXFP1, CBLN2, RGS7, NAPB, IRAG1, RP11-953B20.2, BRINP2, UNC13A, RGS4, CREG2, GABARAPL1, GRIN2A, GRM5, RPL23AP23, RBFOX1, NAP1L2,
DOCK3, NGEF, ERICH3, CAMK2A, PREPL, C11orf87, THRB, KCNB1, HPCAL4, PDE2A, HCN1, STXBP5L, ITPR1, FRRS1L, SLC60A1, TMOD2, PHF24, SORL1, PEX5L, OPCML, KRT222, PDE1B, VIPR1, HSPA12A, DEPDC4,
MEF2C, VXN, KIAA1549L, PPP3R1, SNAP25, PAK1, MYRIP, ATP2B2, PPP2R2C, MYO5A, PTPRT, PIK3R1, PLCB1, NR3C2, CALM1, SYT1, ST8SIA3, NALCN, PDZD2, VSTM2A, CACNB4, RAPGEF4, ADCY2, NSF, SVOP,
SYP, TRHDE, GLT1D1, YWHAH, CADM2, PTER, RASGRF2, STXBP5, STYK1, ARHGAP26, CNNM1, GRIA2, PI4KA, NIPAL2, DNAJC6, SYT16, GUCY1B1, RP11-674E16.1, ESRP2, PPP1R16B, MOAP1, SCN2B, MRTFB, MBNL2, CNTN1,
SULT4A1, GPR61, GPR179, IDS, ARHGAP20, LDB2, KCTD16, SCN1A, SLC7A14, PRKCE, HTR2A, SLC24A2, ADAM22, PRNP, RASGRF1, FBXW7, OSBPL1A, OLFM1, RGS7BP, MAP3K5, ATP2B3, MAP1A, DLG2, KIF5A, NLK,
HIVEP2, ANKS1B, SGTB, DNM1, PRKACB, CABP1, RIMS3, CRYM, RAB6B, RNF11, LONRF2, CAMKK1, ACSL6, ARHGEF9, SHC3, CTNNA2, LMO3, ZDHHC23, CCDC85A, RAPGEF5, RCAN2, CBLN4, C1orf216, OPTN, MEPE,
RASGEF1A, SOWAHA, PPP3CA, NRXN1, RPH3A, PTPN5, DCAF6, CACNG3, GAS7, SGIP1, HTR5A, RYR2, RAP1GAP, LRTM2, CNKSR2, DNM3, PITPNM3, UNC80, DIRAS2, STX1A, DDN, STEAP2, LRRK2, CAMK1D, TACC1,
KCNJ9, GABRA2, HS6ST3, BRINP1, LRFN5, ATP2B1, EPHB6, COBL, RAB11FIP4, PPP3CB, KALRN, CHRM1, OXR1, RUNDC3A, KCNAB2, NRN1, KIAA0513, MAPK10, SMIM43, PSD3, C3orf22, GRIA3, PCDHGC5, TBC1D28, SUSD4,
KCNS1, SLC6A17, TSPOAP1, TCEAL6, IGIP, ZNF25, CDKL5, LNX1, LMO4, OTOGL, PTK2B, FMN1, KIF5C, TLN2, SPTBN1, MTURN, DMRT1, SNPH, GABBR2, GABRA4, FAM81A, KCNK1, PNMA8B, RAP1GAP2, SYNE1,
CALM3, AKAP11, SIRPA, CACNA1I, ABLIM2, PNMA3, SAMD12, CHL1, ATRNL1, CYRIA, SNAP91, SMARCA2, TSPYL2, PNMA2, SLC1A1, ARFGEF3, CAMK1G, ATP6V0A1, PACSIN1, SOWAHB, CCK, SPTAN1, PLPPR4, SLC6A7, AJAP1
